Gene set: LINC02505
Species: Homo sapiens
Database: Enrichr library lncHUB lncRNA Co-Expression
Set type: genes whose expression correlates most with the named gene across public RNA-seq samples
Resource: https://amp.pharm.mssm.edu/lnchub/

Genes (100):
SSX3, GAGE12H, VRTN, POU5F1B, PAGE2, DCAF8L2, THOC5, COX7B2, VCX, TIMELESS, CSAG2, GAGE12E, XAGE5, ZNF716, TPTE, OR8A1, DCAF4L2, DDX53, CT55, MSH2, PRIM1, RNF17, MAGEA10, OR51B2, OR51B4,
GAGE1, GAGE10, ESPL1, OR8G5, RHOXF2, PAGE1, GAGE12B, GAGE12F, SPAG5, IGF2BP1, CHEK2, OR8G1, GAGE12J, LIN28B, HJURP, PAGE2B, MAGEA2B, MAEL, SNRPC, RHOXF2B, GAGE2E, GAGE2A, CSAG1, OR51B5, OOEP,
NPFFR2, REC114, EIF2B1, ZNF99, PPP4R3C, TUBB, RPL10L, MAGEA11, TLE7, OR2J1, MYBL2, SSX1, MAGEA12, SSX7, CIP2A, TGIF2LX, MAGEB2, GCK, RFPL4B, FAM133A, MAGEC1, TUBA3C, IL13, CSAG3, GTSF1,
POU5F1, ZNF492, MAGEA1, MAGEB1, SPATA31D1, GAGE12G, CPSF3, DUXA, MAGEC2, GAGE12D, KRTAP20-4, CENPA, GAGE12C, FOXR2, CDH12, GAGE13, SLCO6A1, WDCP, MS4A13, MAGEC3, MAGEA2, NAA11, CTAG2, MAGEA3, MAGEA6
